Structure: hatching gland cell
Species: Danio rerio
Database: Alliance of Genome Resources curated wild-type expression
Identifier: ZFA:0009151
Synonyms: hatching gland cells
Parent terms: is a cell
Aspect: zebrafish anatomy

Genes expressed here (5):
- foxa3 (forkhead box A3): (Segmentation:10-13 somites, immunohistochemistry) PMID:9007236; (Segmentation:10-13 somites, immunohistochemistry) PMID:9007232
- ctslb (cathepsin Lb): (Segmentation:5-9 somites, RNA in situ) PMID:9118801; (Segmentation:26+ somites, RNA in situ) PMID:26528772; 2 more
- mmp11a (matrix metallopeptidase 11a): (Larval:Protruding-mouth, immunohistochemistry) PMID:31816958
- he1.2 (hatching enzyme 1, tandem dupliate 2): (Pharyngula:Prim-5, RNA in situ) PMID:19021768
- he1.3 (hatching enzyme 1, tandem duplicate 3): (Pharyngula:Prim-5, RNA in situ) PMID:19021768
